Gene list: negative regulation of circadian rhythm
Species: Homo sapiens
Database: Harmonizome dataset GO Biological Process Annotations 2025
Description: Any process that stops, prevents, or reduces the frequency, rate or extent of a circadian rhythm behavior. (Gene Ontology, GO_0042754)
Link: http://amigo.geneontology.org/amigo/term/GO:0042754
Set type: biological process
Association: gene-biological process associations from curated gene annotations
Measurement: association by literature curation

Genes (8):
CIPC, CRY1, CRY2, PASD1, PER2, PIWIL2, SFPQ, SIN3A
